Organism: Homo sapiens
Source: ChEA3 tissue library, ovary
Content: genes co-expressed with the factor in samples of this tissue

Co-expressed genes (300):
RP11-117N2.2, LURAP1, RP11-123N4.4, RP11-336N8.2, OR2V1, UNC93B6, UCN2, RP11-609L23.2, SETP7, UBE2L4, AC002310.10, AC007064.22, RPLP2P1, CTA-326K9.1, RP11-158D2.1, RP11-679I18.4, AC002075.4, SFR1P1, OR4A11P, RPS7P12, MIX23P5, CICP2, RP11-262M14.2, FDPSP4, RP11-646E18.3,
RP11-341D18.5, RPL23AP80, RP1-308E4.1, RPL12P21, RPS27P29, TAF9BP2, RP11-419M24.1, RP5-849H19.2, EBAG9P1, RGS6, RP11-252I14.1, AC093106.6, SAP18P2, RAD1P1, AC108059.4, RP11-179A10.2, AC005086.2, HSPE1P27, VN2R3P, HNRNPA3P1, MGAT4EP, DNAJC19P8, CDCA4P1, SLC19A4P, RP11-417N10.5,
RALGPS2, KRT8P3, SETP1, RPL29P12, RP11-534L20.4, RP11-87O11.1, OR4N1P, RP11-255B23.1, RBM41, TRBV5-6, KRTAP5-4, CBX5P1, RPS27P23, GSTT4, RP11-30L15.4, SERPINB13, CD8B2, HNRNPDLP2, SLAMF9, RP11-397J20.1, YPEL2, ATOH7, RP11-393I2.2, RP11-34P13.16, ZAR1L,
XKR3, RP11-430C1.2, RP4-539M6.19, OR5P4P, TBX5, ZSCAN5DP, OGFOD1P1, RP11-12A20.4, ACRBP, RP13-177J6.4, RP11-6B6.3, DRC7, JRKL, SUPT3H, RP11-173G21.1, SLC39A12, KRT17P3, RP5-961K14.2, SMN2, RP1-140K8.2, RP5-994D16.11, CTD-2535L24.2, SLC4A9, RNF212B, CTD-2122P11.1,
RBMXP4, RP11-193H5.8, RAB6C, FRA10AC1, C1orf216, CTRL, L1TD1, RP11-313I2.5, SHLD1, LILRA1, TATDN2P1, CLNS1AP1, ILF2P1, PDE8A, TPM3P7, KLHDC1, LETM1P2, THAP9, UBE2L5, HSFY2, INPP5B, AC000095.9, RPL7P10, SLAMF7, PAX1,
HSPA8P7, COLEC10, RP11-20I20.1, NOP56P3, DAOA, GPR141, RP11-12A20.10, CMKLR1, ADAM5, MTATP8P2, SDAD1P1, ZNF492, RNASEH2A, PDCL3P5, PNRC2P1, PMS2P5, AC092610.12, RP11-9L18.2, KIF2B, SLC25A5P7, RPL6P27, RP11-491H9.3, RPS9P1, PRICKLE2, HSPD1P6,
CTD-2049O17.1, RP11-438J1.1, RP11-552F3.12, KRT18P61, PAICSP4, C16orf90, CTD-2090I13.3, KPNA7, CTC-260E6.12, RPL7P42, RP11-419C19.3, ATF4P1, ATF4P2, RP11-477L16.2, RP11-375N9.2, RPS12P28, ZSCAN16, ANP32BP3, CAAP1, CTD-2318O12.1, RP11-805F19.4, THEM5, TSLIG3C, SMPX, CLP1,
RPL23AP52, RP11-325E14.2, AC097721.1, RPL18AP16, SDHCP2, PHOX2B, RNASE7, RP5-916O11.3, OR2D3, RP11-367E12.4, PTGES3P3, TULP1, CTD-2207O23.12, INPP5K, RP11-114H24.4, HSFY1, SP7, HMGB4, RP11-281O15.2, AGAP7P, RP11-178C3.6, AC107982.4, ZMYND12, TMED10P1, VDAC1P2,
AC087163.2, ATP5MC2P4, ZNF579, RP11-603J24.7, OR7E12P, RP13-93L13.2, SPATA46, ZNF969P, EFCC1, ANXA2P2, TRMO, RP11-428O23.1, RPL14P3, NUP42, IGKV3-7, ZNF883, RP11-46A10.6, KCNJ3, DCDC2C, FAM204BP, RP11-305B6.1, MORN4, IGHV3-42, ZNF257, C22orf46P,
CTD-2647E9.1, P2RY14, VIT, MGST3, SIGLEC16, RP11-747H12.5, FXNP2, GTF2IP1, ARHGEF19, SSUH2, SERBP1P3, RPS3P7, RLIG1, MPIG6B, RP11-11M20.2, METTL25, ZNF215, SENP2, RP5-1166A24.1, RP11-1275J23.3, TTC7B, RP11-339B9.1, ZNF428, USP17L19, CACNA1D,
FAM43B, ZNF585A, TREX2, RP11-69M1.4, AC009065.1, RPL6P25, SGF29, PMCHL1, ZDHHC22, RP11-403F21.4, CTD-2179L22.1, CPNE9, HPGDS, DNAJB12, GUSBP1, AC015688.3, IL12RB1, DACT1, PCDHB9, RP11-9E13.4, AC010150.1, PCDHB10, KDELR1, UHRF2P1, RPL29P33,
TATDN2P3, RP11-674I16.2, ZFP90, SRRM1P3, INO80C, RP11-566K19.9, RNF148, PIK3IP1, DRC4, RP11-235P11.1, RP11-846F4.6, C1orf74, HNRNPA3P12, NPB, OR1AA1P, OR1J1, RP11-81B10.2, EFCAB10, NPM1P22, RPSAP54, CTD-3138B18.4, C1orf35, RP13-130D24.1, SMIM20, RIN1

Transcription factor: ZNF239 (zinc finger protein 239)
